# PMC3213160__F3

Organism: Homo sapiens
Source: Harmonizome dataset PFOCR Pathway Figure Associations 2023
Set type: pathway

Capture of MicroRNA-Bound mRNAs Identifies the Tumor Suppressor miR-34a as a Regulator of Growth Factor Signaling (Pathway Figure Optical Character Recognition, )

Genes (7):
- IL7 (interleukin 7)
- IL5 (interleukin 5)
- EPO (erythropoietin)
- EGFR (epidermal growth factor receptor)
- ATM (ATM serine/threonine kinase)
- IL3 (interleukin 3)
- BCR (BCR activator of RhoGEF and GTPase)

Study: PMC3213160
Link: https://pfocr.wikipathways.org/figures/PMC3213160__F3.html
